Kinase: SRPK1 (SRSF protein kinase 1)
Species: Homo sapiens
Database: KEA3, PhosphoSitePlus 2021 library
Content: substrates from PhosphoSitePlus

Substrates (4):
- SRPK1 (SRSF protein kinase 1)
- SRSF1 (serine and arginine rich splicing factor 1)
- RBM8A (RNA binding motif protein 8A)
- RBM4 (RNA binding motif protein 4)
